protein maturation
Candidozyma auris, Gene Ontology annotations

Any process leading to the attainment of the full functional capacity of a protein.

Identifier: GO:0051604
Parent terms: is a protein metabolic process; part of gene expression
Child terms with annotated genes: protein folding (56); N-terminal protein amino acid acetylation (1); peptide pheromone maturation (1); peptidyl-hypusine biosynthetic process (2); attachment of GPI anchor to protein (2); protein processing (4); CAAX-box protein maturation (1); GPI anchored protein biosynthesis (19)
Aspect: biological process
Evidence codes: IEA electronic annotation

Genes annotated directly (1):
- B9J08_003674: acts upstream of or within, IEA

Further genes annotated to more specific terms (83):
B9J08_000088 B9J08_000122 B9J08_000251 B9J08_000648 B9J08_000757 B9J08_000828 B9J08_001309 B9J08_001631 B9J08_002099 B9J08_002142 B9J08_002379 B9J08_002409 B9J08_003111 B9J08_003971 B9J08_004004 B9J08_004549 B9J08_004553 B9J08_004569 B9J08_004589 B9J08_004648 B9J08_004701 B9J08_004873 B9J08_005303 B9J08_005343 B9J08_005368
CJI97_000093 CJI97_000237 CJI97_000265 CJI97_000650 CJI97_000738 CJI97_000758 CJI97_000894 CJI97_000971 CJI97_001051 CJI97_001143 CJI97_001193 CJI97_001207 CJI97_001276 CJI97_001295 CJI97_001335 CJI97_001470 CJI97_001570 CJI97_001639 CJI97_001658 CJI97_001924 CJI97_001925 CJI97_001953 CJI97_001984 CJI97_002109 CJI97_002229
CJI97_002290 CJI97_002367 CJI97_002506 CJI97_002628 CJI97_002691 CJI97_003038 CJI97_003387 CJI97_003441 CJI97_003725 CJI97_003843 CJI97_003978 CJI97_004032 CJI97_004139 CJI97_004178 CJI97_004270 CJI97_004291 CJI97_004393 CJI97_004401 CJI97_004410 CJI97_004579 CJI97_004750 CJI97_004883 CJI97_005002 CJI97_005043 CJI97_005075
CJI97_005116 CJI97_005365 CJI97_005387 CJI97_005404 CJI97_005451 CJI97_005470 HSP104 HSP60
